# neurodevelopmental disorder with or without anomalies of the brain, eye, or heart

Organism: Homo sapiens
Source: GenCC gene-disease validity submissions

Genes (1):
- RERE (arginine-glutamic acid dipeptide repeats): strong (autosomal dominant, Ambry Genetics); strong (autosomal dominant, Labcorp Genetics (formerly Invitae)) PMID:27087320 PMID:29330883; supportive (autosomal dominant, Orphanet) PMID:27087320; definitive (autosomal dominant, G2P) PMID:27087320 PMID:29330883; 1 more

Identifier: MONDO:0014857
